# establishment of spindle orientation

Organism: Homo sapiens
Source: Gene Ontology annotations
Aspect: biological process
Evidence codes: IBA biological aspect of ancestor; IDA direct assay; IGI genetic interaction; IMP mutant phenotype

Any process that set the alignment of spindle relative to other cellular structures.

Genes annotated directly (5):
- CLASP1 (cytoplasmic linker associated protein 1): acts upstream of or within, IDA PMID:21822276; IGI with MAP4 PMID:21822276; IMP PMID:21822276
- KIF25 (kinesin family member 25): involved in, IDA PMID:28263957
- LLGL1 (LLGL scribble cell polarity complex component 1): involved in, IBA
- LLGL2 (LLGL scribble cell polarity complex component 2): involved in, IBA
- MAP4 (microtubule associated protein 4): acts upstream of or within, IGI with CLASP1 PMID:21822276; IMP PMID:21822276

Further genes annotated to more specific terms (36):
ANKFN1, ARHGEF2, BCCIP, CCDC66, CDK5RAP2, CENPA, DCTN1, DYNLT1, ENKD1, GJA1, GNAI1, GPSM1, GPSM2, HDAC3, HTT, INPPL1, INSC, ITGB1, KAT5, MAPRE1, MISP, MOS, NDC80, NDE1, NDEL1,
NSFL1C, NUMA1, PAFAH1B1, PKHD1, SAPCD2, SKA1, SKA2, SKA3, SPDL1, UBXN2B, ZW10

Identifier: GO:0051294
Synonyms: orienting of spindle; spindle orientation
Parent terms: is a establishment of spindle localization; part of establishment of cell polarity
Child terms with annotated genes: establishment of mitotic spindle orientation (32); establishment of meiotic spindle orientation (4)
